Organism: Xenopus laevis
Source: Alliance of Genome Resources disease annotations
Evidence codes: IEA electronic annotation

Associated genes (16):
- esr1.L (estrogen receptor 1 L homeolog): marker via orthology, IEA based on ESR1 (Hsa)
- pdgfb.S (platelet derived growth factor subunit B S homeolog): marker via orthology, IEA based on PDGFB (Hsa)
- pdgfb.L (platelet derived growth factor subunit B L homeolog): marker via orthology, IEA based on PDGFB (Hsa)
- flt1.L (fms-related tyrosine kinase 1 L homeolog): marker via orthology, IEA based on FLT1 (Hsa)
- pdgfa.S (platelet derived growth factor subunit A S homeolog): marker via orthology, IEA based on PDGFA (Hsa)
- prmt5.S (protein arginine methyltransferase 5 S homeolog): marker via orthology, IEA based on PRMT5 (Hsa)
- cga.L (glycoprotein hormones, alpha polypeptide L homeolog): marker via orthology, IEA based on CGA (Hsa)
- pdgfrb.S (platelet-derived growth factor receptor, beta polypeptide S homeolog): marker via orthology, IEA based on PDGFRB (Hsa)
- pdgfra.S (platelet derived growth factor receptor alpha S homeolog): marker via orthology, IEA based on PDGFRA (Hsa)
- flt1.S (fms-related tyrosine kinase 1 S homeolog): marker via orthology, IEA based on FLT1 (Hsa)
- lhcgr.S (luteinizing hormone/choriogonadotropin receptor S homeolog): implicated via orthology, IEA based on LHCGR (Hsa)
- esr1.S (estrogen receptor 1 S homeolog): marker via orthology, IEA based on ESR1 (Hsa)
- pdgfra.L (platelet derived growth factor receptor alpha L homeolog): marker via orthology, IEA based on PDGFRA (Hsa)
- pdgfa.L (platelet derived growth factor subunit A L homeolog): marker via orthology, IEA based on PDGFA (Hsa)
- prmt5.L (protein arginine methyltransferase 5 L homeolog): marker via orthology, IEA based on PRMT5 (Hsa)
- cga.S (glycoprotein hormones, alpha polypeptide S homeolog): marker via orthology, IEA based on CGA (Hsa)

Disease: Leydig cell tumor
A sex cord-gonadal stromal tumor that secretes testosterone characterized by excessive proliferation of Leydig cells located in ovary or testicle.
Identifier: DOID:2696
Synonyms: interstitial cell tumor; interstitial cell tumors; Leydig cell neoplasm
Parent terms: is a sex cord-gonadal stromal tumor
